# Lars2

Organism: Mus musculus
Source: miEAA, miRTarBase mature

microRNAs (27):
mmu-miR-199a-3p mmu-miR-370-3p mmu-miR-1198-3p mmu-miR-490-3p mmu-miR-3098-3p mmu-miR-670-5p mmu-miR-1951 mmu-miR-694 mmu-miR-22-3p mmu-miR-1904 mmu-miR-875-3p mmu-miR-199b-3p mmu-miR-540-3p mmu-miR-874-3p mmu-miR-3059-5p mmu-miR-3061-5p mmu-miR-188-5p mmu-miR-5106 mmu-miR-125a-5p mmu-miR-125b-5p mmu-miR-339-5p mmu-miR-697 mmu-miR-883b-5p mmu-miR-3105-3p mmu-miR-350-3p
mmu-miR-208a-5p mmu-miR-351-5p
